Organism: Nakaseomyces glabratus CBS 138
Source: Gene Ontology annotations
Aspect: biological process
Evidence codes: IEA electronic annotation

Genes annotated directly: acts upstream of or within, IEA (11):
CAGL0D02596g, CAGL0D04466g, CAGL0F04323g, CAGL0G06666g, CAGL0G09801g, CAGL0J08008g, CAGL0J08030g, CAGL0K01815g, CAGL0K02431g, CAGL0L01749g, CAGL0L09471g

GO term: mitotic DNA replication initiation
Any DNA replication initiation involved in mitotic cell cycle DNA replication.
Identifier: GO:1902975
Synonyms: DNA replication initiation involved in mitotic cell cycle DNA replication
Parent terms: is a nuclear cell cycle DNA replication initiation; is a mitotic cell cycle process; part of mitotic DNA replication
